GO term: establishment of glial blood-brain barrier
Species: Homo sapiens
Database: Gene Ontology annotations
Description: Establishment of the glial barrier between the blood and the brain. The glial cells in the brain are packed tightly together preventing the passage of most molecules from the blood into the brain. Only lipid soluble molecules or those that are actively transported can pass through the blood-brain barrier.
Identifier: GO:0060857
Synonyms: establishment of glial BBB; establishment of glial blood/brain barrier
Parent terms: is a glial cell development; is a establishment of blood-brain barrier
Aspect: biological process
Evidence codes: IEA electronic annotation; ISS sequence or structural similarity

Genes annotated directly (1):
- MXRA8 (matrix remodeling associated 8): involved in, IEA; ISS PMID:14603461
